Organism: Homo sapiens
Source: Probes & Drugs

Targets (5):
- MMP3 (matrix metallopeptidase 3): biochemical pActivity 7.82
- MMP2 (matrix metallopeptidase 2): biochemical pActivity 9.52
- MMP1 (matrix metallopeptidase 1): biochemical pActivity 8.7
- ADAM17 (ADAM metallopeptidase domain 17): biochemical pActivity 7.64
- TNF (tumor necrosis factor): biochemical pActivity 6.57

Compound: PKF-241-466
